# Metabolic disorders of biological oxidation enzymes

Organism: Homo sapiens
Source: miEAA, miRPathDB Reactome mature

microRNAs (4):
- hsa-miR-409-5p
- hsa-miR-433-5p
- hsa-miR-488-3p
- hsa-miR-6826-5p
